ERBB2-ERBB4 signaling pathway
Homo sapiens, Gene Ontology annotations

The series of molecular signals initiated by binding of a ligand to a ERBB4 receptor on the surface of a cell, followed by transmission of the signal by a heterodimeric complex of ERBB2 and ERBB4. ERBB2, which does not bind any known ligand, is activated through formation of a heterodimer with another ligand-activated ERBB family member such as ERBB4.

Identifier: GO:0038135
Synonyms: ERBB2-ERBB4 signalling pathway; HER2-HER4 signaling pathway
Parent terms: is a ERBB2 signaling pathway; is a ERBB4 signaling pathway
Aspect: biological process
Evidence codes: IDA direct assay; IEA electronic annotation

Genes annotated directly (5):
- ERBB2 (erb-b2 receptor tyrosine kinase 2): involved in, IEA
- EREG (epiregulin): acts upstream of or within, IDA PMID:9556621 | involved in, IDA PMID:9556621
- HBEGF (heparin binding EGF like growth factor): involved in, IEA
- ERBB4 (erb-b2 receptor tyrosine kinase 4): involved in, IEA
- NRG1 (neuregulin 1): acts upstream of or within, IDA PMID:19632177 | involved in, IDA PMID:19632177
